mmu-miR-15b-5p (part 1 of 2)
Mus musculus, DIANA-TarBase v9

Targets supported by HITS-CLIP (5979):
0610030E20Rik, 1110059E24Rik, 1110059G10Rik, 1600012H06Rik, 1700025G04Rik, 1700066M21Rik, 1700123O20Rik, 2010315B03Rik, 2310022B05Rik, 2310057M21Rik, 2310061I04Rik, 2510039O18Rik, 2700049A03Rik, 4833420G17Rik, 4921524J17Rik, 4930503L19Rik, 4930523C07Rik, 5031439G07Rik, 6030458C11Rik, 6430548M08Rik, 6430571L13Rik, 9530068E07Rik, 9930111J21Rik2, A2m, Aaas,
Aacs, Aagab, Aak1, Aar2, Aars1, Aatk, Abca1, Abca2, Abca3, Abca5, Abcb1b, Abcb7, Abcb8, Abcb9, Abcc1, Abcc3, Abcc4, Abcc5, Abcd1, Abcd4, Abce1, Abcf1, Abcf2, Abcg1, Abhd10,
Abhd12, Abhd13, Abhd16a, Abhd17b, Abhd17c, Abhd2, Abhd5, Abhd6, Abhd8, Abi1, Abi2, Abl1, Abl2, Ablim1, Abr, Abraxas1, Abtb2, AC115631.1, Acaa2, Acad11, Acadl, Acadsb, Acadvl, Acap1, Acap3,
Acbd3, Acbd5, Acbd6, Acin1, Ackr1, Acly, Aco1, Aco2, Acot13, Acot8, Acox1, Acox3, Acp5, Acp6, Acsbg1, Acsl1, Acsl3, Acsl4, Acsl5, Acss2, Actb, Actg1, Actn1, Actn4, Actr10,
Actr1a, Actr1b, Actr2, Actr3, Actr6, Acvr1, Acvr1b, Acvr2a, Acvr2b, Acvrl1, Acy1, Adam10, Adam17, Adam1a, Adam23, Adam4, Adam8, Adamts6, Adamtsl4, Adap1, Adar, Adarb1, Adck1, Adck5, Adcy1,
Adcy6, Adcy7, Adcy8, Adcy9, Adcyap1r1, Add1, Add3, Adgra2, Adgrb2, Adgre1, Adgre5, Adgrl1, Adh5, Adipor1, Adipor2, Adissp, Adk, Adnp, Ado, Adora2a, Adprh, Adprm, Adra2b, Adrb2, Adsl,
Adss2, Aebp2, Afap1l2, Aff1, Aff3, Aff4, Afg1l, Afg2a, Afg3l1, Afg3l2, Aftph, Agap2, Agbl5, Aggf1, Agl, Ago1, Ago3, Agpat1, Agpat4, Agpat5, Agps, Agtpbp1, Agtrap, Ahctf1, Ahcyl1,
Ahcyl2, Ahdc1, Ahi1, Ahnak, Ahr, AI661453, AI837181, Aim2, Aimp1, Aimp2, Aip, Ak2, Ak4, Akap10, Akap11, Akap13, Akap6, Akap7, Akap9, Akirin1, Akirin2, Akna, Akr1a1, Akr1c18, Akt3,
Alas1, Alcam, Aldh2, Aldh3a2, Aldh7a1, Aldoa, Aldoc, Alg10, Alg11, Alg12, Alg2, Alg3, Alg8, Alg9, Alkbh4, Alkbh5, Alkbh7, Alkbh8, Als2cl, Alyref, Alyref2, Amacr, Ambra1, Amer1, Amfr,
Ammecr1, Ammecr1l, Amotl2, Ampd3, Anapc1, Anapc10, Anapc11, Anapc2, Anapc4, Anapc5, Angel1, Angel2, Ank2, Ank3, Ankfy1, Ankhd1, Ankib1, Ankle2, Ankra2, Ankrd10, Ankrd11, Ankrd12, Ankrd13a, Ankrd13b, Ankrd13d,
Ankrd17, Ankrd28, Ankrd44, Ankrd46, Ankrd49, Ankrd50, Ankrd52, Ankrd6, Ankrd63, Ankrd9, Anks1, Anks1b, Anks3, Ankzf1, Anln, Anp32e, Antxr2, Anxa1, Anxa11, Anxa2, Anxa5, Aopep, Ap1b1, Ap1g1, Ap1g2,
Ap1s2, Ap1s3, Ap2a1, Ap2a2, Ap2b1, Ap2m1, Ap2s1, Ap3b1, Ap3d1, Ap3m1, Ap4b1, Ap5b1, Ap5m1, Apaf1, Apbb1ip, Apbb2, Apc, Apeh, Apex1, Apip, Apln, Aplp1, Aplp2, Apmap, Apobec3,
Apoe, App, Appbp2, Appl1, Appl2, Aqp11, Aqr, Ar, Araf, Arap1, Arap2, Arb2a, Arc, Arcn1, Arel1, Arf1, Arf2, Arf3, Arf4, Arf5, Arfgap2, Arfgef1, Arfgef2, Arfip1, Arglu1,
Arhgap10, Arhgap11a, Arhgap12, Arhgap15, Arhgap19, Arhgap22, Arhgap25, Arhgap26, Arhgap30, Arhgap35, Arhgap4, Arhgap45, Arhgap5, Arhgap9, Arhgdia, Arhgef1, Arhgef10, Arhgef10l, Arhgef11, Arhgef12, Arhgef18, Arhgef2, Arhgef6, Arhgef7, Arid1a,
Arid1b, Arid2, Arid3b, Arid4a, Arid4b, Arid5b, Arih1, Ark2c, Ark2n, Arl1, Arl13b, Arl14ep, Arl2, Arl2bp, Arl4c, Arl5a, Arl5b, Arl6ip1, Arl6ip5, Arl6ip6, Arl8a, Arl8b, Armc7, Armc8, Armcx1,
Armcx2, Armcx4, Armcx5, Armh3, Arnt, Arpc1a, Arpc2, Arpc4, Arpc5, Arpc5l, Arpp19, Arpp21, Arrb1, Arrdc3, Arrdc4, Arsa, Art2b, Arv1, Asap1, Asb2, Asb3, Asb6, Asb7, Asb8, Ascc2,
Ascc3, Asf1a, Asf1b, Ash1l, Ash2l, Asns, Asnsd1, Asph, Aspm, Aspscr1, Asrgl1, Asxl1, Asxl2, Atad1, Atad2, Atad2b, Atad5, Atf1, Atf2, Atf3, Atf4, Atf6, Atf7, Atf7ip, Atg13,
Atg14, Atg2a, Atg2b, Atg4c, Atg5, Atg9a, Atl2, Atl3, Atm, Atmin, Atosa, Atp10a, Atp11a, Atp11b, Atp11c, Atp13a1, Atp13a2, Atp13a3, Atp1a1, Atp1a2, Atp1b1, Atp1b2, Atp23, Atp2a1, Atp2a2,
Atp2a3, Atp2b1, Atp2b2, Atp2c1, Atp5f1a, Atp5f1b, Atp5f1c, Atp5if1, Atp5mc3, Atp5pb, Atp5po, Atp6ap1, Atp6v0a1, Atp6v0a2, Atp6v1a, Atp6v1b2, Atp6v1c1, Atp6v1e1, Atp6v1h, Atp7a, Atp8a1, Atp8a2, Atp8b2, Atp8b4, Atp9a,
Atr, Atraid, Atrip, Atrn, Atrx, Atxn1, Atxn10, Atxn1l, Atxn2, Atxn2l, Atxn7, Atxn7l1, Atxn7l3, Atxn7l3b, Auh, Aup1, Aurka, Aurkaip1, Aurkb, Avl9, Axin2, Axl, Azi2, Azin1, B230219D22Rik,
B3galnt2, B3gnt2, B3gnt3, B3gnt7, B4galnt1, B4galt1, B4galt3, B4galt4, B4galt5, B4galt6, B4galt7, B4gat1, B9d2, Babam2, Bach1, Bach2, Bag2, Bag3, Bag5, Bag6, Bahd1, Bak1, Bambi, Banf1, Bap1,
Bard1, Bax, Baz2a, Bbc3, Bbip1, Bbs10, Bbs2, Bbs9, Bbx, BC005537, Bcam, Bcap29, Bcap31, Bcar3, Bcas2, Bcas3, Bcat1, Bcat2, Bckdha, Bckdk, Bcl10, Bcl11b, Bcl2, Bcl2l1, Bcl2l11,
Bcl2l13, Bcl2l14, Bcl2l2, Bcl3, Bcl6, Bcl7a, Bcl9, Bcl9l, Bclaf1, Bclaf3, Bcor, Bcorl1, Bcr, Bdh1, Bdp1, Becn1, Bend4, Best3, Bet1, Bfar, Bhlhe40, Bhlhe41, Bicd1, Bicd2, Bicral,
Bik, Bin1, Bin2, Birc2, Birc3, Blcap, Blk, Blm, Bloc1s6, Bltp1, Bltp2, Bltp3b, Blzf1, Bmp2k, Bmpr1a, Bmpr2, Bnip1, Bnip2, Bnip3, Bod1l, Bora, Borcs6, Bphl, Bpnt2, Bptf,
Braf, Brat1, Brca1, Brd1, Brd10, Brd2, Brd3, Brd4, Brf2, Bri3bp, Brip1, Brix1, Brk1, Brms1l, Brox, Brpf1, Brsk2, Brwd1, Brwd3, Bsdc1, Bsg, Bsn, Btaf1, Btbd3, Btbd6,
Btbd7, Btbd8, Btbd9, Btg1, Btg2, Btk, Btla, Btrc, Bub1, Bub3, Bud31, Bzw1, C1d, C1galt1, C1galt1c1, C1qb, C1qc, C1ql3, C2cd3, C2cd5, C3, C5ar1, C9orf72, Caap1, Cab39,
Cab39l, Cabin1, Cables2, Cacna1d, Cacna1e, Cacna2d1, Cacul1, Cacybp, Cad, Cadm1, Cage1, Calb1, Calcoco1, Calcrl, Calm1, Calm2, Calr, Calu, Camk1d, Camk2a, Camk2d, Camk2g, Camkk2, Camsap1, Camsap2,
Camta1, Cand1, Canx, Cap1, Capn1, Capn10, Capn15, Capn2, Capn7, Capns1, Caprin1, Capza1, Capza2, Capzb, Card19, Carm1, Cars1, Casc3, Casd1, Casp1, Casp2, Casp6, Cast, Castor2, Casz1,
Cav2, Cbarp, Cbfa2t2, Cbfb, Cbl, Cblb, Cbln4, Cbr4, Cbx4, Cbx5, Cbx6, Cbx7, Cc2d1b, Ccar1, Ccar2, Ccdc117, Ccdc120, Ccdc126, Ccdc137, Ccdc14, Ccdc141, Ccdc18, Ccdc186, Ccdc22, Ccdc28a,
Ccdc28b, Ccdc47, Ccdc50, Ccdc59, Ccdc6, Ccdc66, Ccdc71, Ccdc71l, Ccdc82, Ccdc88a, Ccdc88b, Ccdc91, Cchcr1, Ccl1, Ccl2, Ccl22, Ccl3, Ccl4, Ccl7, Ccl9, Ccm2, Ccna2, Ccnb1, Ccnc, Ccnd1,
Ccnd2, Ccnd3, Ccndbp1, Ccne1, Ccne2, Ccnf, Ccng1, Ccng2, Ccni, Ccnj, Ccnjl, Ccnl1, Ccnl2, Ccnq, Ccnt1, Ccnt2, Ccny, Ccp110, Ccpg1, Ccr4, Ccr5, Ccr6, Ccr7, Ccser2, Cct2,
Cct3, Cct5, Cct7, Cct8, Cd101, Cd151, Cd200, Cd200r1, Cd226, Cd27, Cd274, Cd28, Cd2ap, Cd300a, Cd320, Cd34, Cd36, Cd37, Cd38, Cd3d, Cd3g, Cd4, Cd44, Cd47, Cd48,
Cd5, Cd52, Cd53, Cd59b, Cd6, Cd63, Cd68, Cd69, Cd72, Cd79b, Cd80, Cd82, Cd83, Cd84, Cd8a, Cd9, Cd93, Cdc123, Cdc14a, Cdc14b, Cdc16, Cdc20, Cdc25b, Cdc26, Cdc27,
Cdc37, Cdc37l1, Cdc40, Cdc42, Cdc42ep2, Cdc42se1, Cdc42se2, Cdc50a, Cdc6, Cdc7, Cdc73, Cdca2, Cdca4, Cdca7, Cdca7l, Cdca8, Cdh11, Cdh2, Cdh8, Cdin1, Cdip1, Cdk1, Cdk11b, Cdk12, Cdk13,
Cdk14, Cdk16, Cdk17, Cdk18, Cdk19, Cdk2, Cdk2ap2, Cdk4, Cdk5r1, Cdk5rap3, Cdk6, Cdk8, Cdk9, Cdkal1, Cdkl5, Cdkn1a, Cdkn2c, Cdon, Cdr2, Cds1, Cds2, Cdt1, Cdv3, Cdyl, Cdyl2,
Cebpg, Cebpz, Celf1, Celf2, Celsr1, Celsr3, Cemip2, Cenpf, Cenph, Cenpi, Cenpl, Cenpo, Cenpt, Cenpx, Cep104, Cep120, Cep131, Cep135, Cep152, Cep170, Cep170b, Cep192, Cep20, Cep350, Cep41,
Cep43, Cep55, Cep57, Cep68, Cep83, Cep85, Cep85l, Cep97, Cept1, Cerk, Cers2, Cers5, Cers6, Cert1, Cfap144, Cfap97, Cfl1, Cfl2, Cflar, Cfp, Cgas, Cggbp1, Cgnl1, Chac1, Champ1,
Chd1, Chd1l, Chd2, Chd3, Chd4, Chd6, Chd7, Chd8, Chd9, Chek1, Cherp, Chfr, Chic2, Chid1, Chkb, Chm, Chml, Chmp1b, Chmp1b2, Chmp2b, Chmp3, Chmp4b, Chmp6, Chmp7, Chordc1,
Chp1, Chpf, Chpt1, Chst14, Chsy1, Chtf8, Chuk, Ciao2a, Ciapin1, Cib1, Cibar1, Cic, Cinp, Cip2a, Cisd1, Cisd2, Cish, Cit, Cited2, Ckap2, Ckap2l, Ckap5, Ckb, Cks1b, Clasp1,
Clasp2, Clasrp, Clcc1, Clcf1, Clcn3, Clcn4, Clcn5, Clcnkb, Cldn12, Cldn4, Clec12a, Clec16a, Clec2d, Clec2g, Clec2i, Clec4a1, Clec4d, Clec4n, Clic1, Clic4, Clint1, Clip1, Clip2, Clk1, Clk3,
Clk4, Cln3, Cln5, Cln6, Clock, Clp1, Clpb, Clptm1, Clpx, Clspn, Clstn1, Cltc, Clu, Cluh, Clybl, Cmah, Cmc4, Cmip, Cmklr1, Cmpk1, Cmpk2, Cmtm4, Cmtm6, Cmtm7, Cmtr1,
Cnbp, Cnep1r1, Cnih1, Cnksr2, Cnksr3, Cnn2, Cnn3, Cnnm3, Cnnm4, Cnot1, Cnot10, Cnot11, Cnot4, Cnot6, Cnot6l, Cnot7, Cnot8, Cnot9, Cnp, Cnpy3, Cnr2, Cnst, Cntln, Cntn1, Cntnap1,
Cntrl, Coasy, Cobll1, Cog1, Cog3, Cog4, Cog5, Cog7, Cog8, Col17a1, Col18a1, Col1a1, Col1a2, Col3a1, Col6a6, Colgalt1, Colq, Commd8, Comt, Copa, Copb1, Copb2, Cope, Copg1, Copg2,
Cops2, Cops3, Cops4, Cops5, Cops6, Cops7a, Cops7b, Copz1, Coq10b, Coq2, Coq3, Coq6, Coro1a, Coro1c, Coro2a, Coro7, Cox11, Cox15, Cox4i1, Cox5a, Cox6b2, Cox8a, Coxfa4, Cpap, Cpd,
Cpeb4, Cpm, Cpne1, Cpne3, Cpq, Cpsf1, Cpsf2, Cpsf3, Cpsf6, Cpsf7, Cpt1a, Cpt2, Cptp, Cramp1, Crat, Crbn, Creb1, Creb5, Crebbp, Crebl2, Crebrf, Crebzf, Crem, Crim1, Cript,
Crk, Crkl, Crlf3, Crls1, Crnkl1, Crot, Crtam, Crtc1, Crtc3, Cry2, Crybg2, Crybg3, Cs, Csde1, Cse1l, Csf1, Csf1r, Csk, Csmd1, Csnk1a1, Csnk1d, Csnk1g1, Csnk1g2, Csnk1g3, Csnk2a1,
Csnk2a2, Csnk2b, Cspp1, Csrnp1, Csrp1, Cstf1, Cstf2, Cstf2t, Cstf3, Ctbp1, Ctc1, Ctcf, Ctdsp2, Ctdspl, Ctdspl2, Ctla4, Ctnna1, Ctnnb1, Ctnnd1, Ctns, Ctr9, Ctsa, Ctsb, Ctsc, Ctsd,
Ctso, Ctsw, Ctsz, Cttnbp2, Cttnbp2nl, Cul1, Cul2, Cul3, Cul4a, Cul4b, Cul5, Cul7, Cuta, Cux1, Cwc15, Cwc22, Cwc25, Cwf19l2, Cx3cl1, Cx3cr1, Cxadr, Cxcl9, Cxcr3, Cxcr4, Cxcr6,
Cyb561, Cyb561a3, Cyb5a, Cyb5b, Cyb5r1, Cyb5r3, Cyba, Cybb, Cybc1, Cyc1, Cyfip1, Cyfip2, Cyld, Cyp11a1, Cyp20a1, Cyp2d22, Cyp2s1, Cyp4f39, Cyp4v3, Cyp51, Cyria, Cyrib, Cysltr1, Cystm1, Cyth3,
Cyth4, Cytip, D16Ertd472e, D2hgdh, D430041D05Rik, D5Ertd579e, D630039A03Rik, D630045J12Rik, Daam1, Dab2, Dag1, Dap3, Dapl1, Dars1, Daxx, Dbf4, Dbi, Dbt, Dcaf1, Dcaf11, Dcaf12, Dcaf13, Dcaf15, Dcaf17, Dcaf5,
Dcaf6, Dcaf7, Dcaf8, Dcakd, Dcbld2, Dck, Dclre1c, Dcn, Dcp1a, Dcp2, Dctn1, Dctn2, Dctn3, Dctn4, Dctn5, Dctn6, Dcun1d1, Dcun1d2, Dcun1d3, Dcun1d4, Dcun1d5, Ddah1, Ddb1, Ddc, Ddhd1,
Ddhd2, Ddi2, Ddit4, Ddost, Ddr1, Ddx1, Ddx10, Ddx17, Ddx19a, Ddx19b, Ddx20, Ddx21, Ddx23, Ddx24, Ddx27, Ddx39a, Ddx3x, Ddx3y, Ddx42, Ddx46, Ddx47, Ddx5, Ddx56, Ddx6, Deaf1,
Dedd, Def6, Degs1, Dek, Dennd10, Dennd11, Dennd1b, Dennd2d, Dennd3, Dennd4a, Dennd4b, Dennd4c, Dennd5a, Dennd6a, Denr, Depdc1b, Derl1, Derl2, Desi1, Desi2, Dffa, Dgat1, Dgcr2, Dgcr8, Dgka,
Dgkd, Dgke, Dgkg, Dgkh, Dgkq, Dgkz, Dglucy, Dhcr24, Dhcr7, Dhdds, Dhodh, Dhrs1, Dhrs13, Dhrs7b, Dhx15, Dhx16, Dhx29, Dhx30, Dhx33, Dhx34, Dhx36, Dhx37, Dhx38, Dhx40, Dhx57,
Dhx58, Dhx8, Dhx9, Diaph1, Diaph2, Diaph3, Dicer1, Dido1, Dimt1, Dio2, Dip2a, Dip2b, Dipk1a, Dipk2a, Dis3, Disp1, Dkc1, Dlat, Dlc1, Dld, Dlg2, Dlg3, Dlgap4, Dlgap5, Dlst,
Dmac2, Dmap1, Dmtf1, Dmtn, Dmxl1, Dmxl2, Dna2, Dnaaf10, Dnaaf2, Dnaaf5, Dnaaf9, Dnaja1, Dnaja2, Dnaja4, Dnajb1, Dnajb11, Dnajb14, Dnajb4, Dnajb5, Dnajb6, Dnajc1, Dnajc10, Dnajc13, Dnajc16, Dnajc19,
Dnajc2, Dnajc25, Dnajc3, Dnajc5, Dnajc8, Dnlz, Dnm1, Dnm1l, Dnm2, Dnmt1, Dnmt3a, Dnttip1, Dnttip2, Dock10, Dock11, Dock2, Dock4, Dock5, Dock7, Dock8, Dock9, Dok2, Dolpp1, Dop1a, Dop1b,
Dot1l, Dpagt1, Dpep2, Dpf2, Dph2, Dph6, Dpm1, Dpm3, Dpp4, Dpp8, Dpp9, Dpy19l1, Dpy19l3, Dpy19l4, Dpysl2, Dpysl3, Dr1, Dram2, Drg1, Dsel, Dstyk, Dtd2, Dtl, Dtnb, Dtnbp1,
Dtx3, Dus4l, Dusp10, Dusp11, Dusp16, Dusp2, Dusp22, Dusp3, Dusp4, Dusp5, Dusp6, Dusp7, Dusp8, Dusp9, Dut, Dvl1, Dym, Dync1h1, Dync1i2, Dync1li2, Dync2h1, Dynll2, Dyrk1a, Dyrk2, Dyrk3,
Dzip3, E130308A19Rik, E2f3, E2f4, E2f7, E2f8, Eaf1, Eapp, Ebi3, Ebna1bp2, Ecd, Ece1, Ech1, Echdc1, Ecm1, Ecpas, Ecsit, Edc3, Edc4, Edem1, Edem2, Edem3, Edf1, Edn1, Edrf1,
Eea1, Eef1a1, Eef1g, Eef2, Eefsec, Eeig1, Efcab14, Efhd2, Efl1, Efna2, Efnb2, Efr3a, Eftud2, Egln1, Egln3, Egr1, Egr2, Egr3, Ehbp1l1, Ehd3, Ehhadh, Ehmt1, Ehmt2, Ei24, Eid1,
Eif1a, Eif1b, Eif2a, Eif2ak1, Eif2ak4, Eif2b1, Eif2b2, Eif2b3, Eif2b5, Eif2s1, Eif2s3y, Eif3a, Eif3b, Eif3c, Eif3d, Eif3f, Eif3g, Eif3h, Eif3k, Eif3l, Eif4a2, Eif4a3, Eif4b, Eif4e, Eif4e2,
Eif4ebp1, Eif4ebp2, Eif4enif1, Eif4g1, Eif4g2, Eif4h, Eif5, Eif5a, Eif5a2, Eif5b, Eipr1, Elac2, Elf1, Elf2, Elf4, Elk1, Elk3, Elk4, Ell, Ell2, Elmo1, Elmo2, Elmod1, Elmod2, Eloa,
Elovl5, Elovl6, Elp1, Elp3, Elp4, Emc10, Emc2, Emc3, Emc6, Emc9, Emd, Eme1, Eme2, Emg1, Eml3, Eml4, Emp1, Emsy, En2, Enc1, Endod1, Eng, Eno1, Enox2, Enpp1,
Enpp4, Ensa, Entpd7, Entr1, Entrep3, Eny2, Eogt, Eola1, Ep300, Ep400, Epas1, Epb41, Epb41l1, Epc1, Epc2, Epdr1, Epg5, Ephx4, Epm2aip1, Eprs1, Eps15, Erap1, Erbin, Erc1, Erc2,
Ercc2, Ercc5, Ercc6, Ercc6l, Erg28, Ergic1, Ergic2, Ergic3, Erlin1, Erlin2, Ermp1, Ern1, Ero1a, Erp29, Erp44, Errfi1, Esco1, Esd, Esf1, Espl1, Espn, Esrra, Esyt1, Esyt2, Etf1,
Etfa, Etfdh, Etfrf1, Ethe1, Etnk1, Ets1, Etv6, Evi2, Evi5, Exo1, Exo5, Exoc1, Exoc2, Exoc3, Exoc4, Exoc5, Exoc6, Exoc8, Exosc1, Exosc10, Exosc3, Exosc4, Exosc9, Extl3, Eya3,
Eya4, Ezh1, Ezh2, Ezr, F13a1, F2r, F2rl1, F8a, Faah, Faap100, Fabp7, Fadd, Fads1, Faf1, Faf2, Faim, Faim2, Fam107b, Fam111a, Fam114a1, Fam117a, Fam117b, Fam120a, Fam124a, Fam133b,
Fam13b, Fam161b, Fam162a, Fam168a, Fam168b, Fam171a1, Fam174a, Fam174c, Fam185a, Fam193a, Fam193b, Fam20b, Fam216a, Fam219a, Fam219b, Fam222b, Fam234b, Fam241a, Fam32a, Fam3c, Fam53b, Fam53c, Fam72a, Fam76b, Fam78a,
Fam8a1, Fam91a1, Fam98a, Fam98b, Fam98c, Fancb, Fanci, Far1, Farsb, Fas, Fasl, Fasn, Fastk, Fastkd1, Fastkd3, Fastkd5, Fau, Fbh1, Fbrs, Fbrsl1, Fbxl19, Fbxl20, Fbxl3, Fbxl5, Fbxl6,
Fbxo11, Fbxo21, Fbxo25, Fbxo28, Fbxo3, Fbxo30, Fbxo32, Fbxo33, Fbxo34, Fbxo38, Fbxo45, Fbxo7, Fbxo8, Fbxw10, Fbxw11, Fbxw2, Fbxw5, Fbxw7, Fcgr1, Fcho1, Fcho2, Fchsd2, Fcrl2, Fcsk, Fdxacb1,
Fem1b, Fem1c, Fen1, Fer, Fermt3, Ferry3, Fez2, Ffar2, Fgd2, Fgd3, Fgd4, Fgd6, Fgf2, Fgl2, Fh1, Fhip1b, Fhip2a, Fhip2b, Fhl3, Ficd, Fig4, Fignl1, Fip1l1, Firrm, Fis1,
Fkbp11, Fkbp15, Fkbp1a, Fkbp1b, Fkbp3, Fkbp4, Fkbp8, Fkbpl, Fkrp, Fktn, Flcn, Fli1, Flii, Flna, Flnb, Flnc, Flot1, Flot2, Flrt2, Flrt3, Fmn1, Fmn2, Fmnl1, Fmnl2, Fmnl3,
Fmr1, Fnbp1, Fnbp1l, Fnbp4, Fndc3a, Fndc3b, Fnip1, Fnip2, Fntb, Focad, Fosl2, Foxj2, Foxj3, Foxk2, Foxn2, Foxo1, Foxo3, Foxp1, Foxred1, Fra10ac1, Frat2, Frg1, Frmd4b, Frmd6, Frmd8,
Frrs1, Frs2, Fryl, Fsbp, Fsd1, Fubp1, Fubp3, Fuca1, Fuca2, Fundc1, Furin, Fus, Fuz, Fxr1, Fxr2, Fyb1, Fyco1, Fyn, Fyttd1, Fzd5, Fzr1, G2e3, G3bp1, G3bp2, G6pdx,
Gaa, Gab3, Gabarap, Gabbr1, Gabbr2, Gabpa, Gabpb1, Gabpb2, Gabra1, Gabra2, Gabrg3, Gadd45a, Gadd45g, Gadd45gip1, Gak, Galc, Galk1, Galnt1, Galnt2, Galnt3, Galnt6, Galnt7, Gan, Ganab, Gapvd1,
Gar1, Garre1, Gars1, Gart, Gas2l3, Gas7, Gatad1, Gatad2a, Gatad2b, Gatc, Gatd1, Gatm, Gba1, Gba2, Gbf1, Gbp2, Gbp5, Gbp9, Gca, Gcat, Gcc2, Gcfc2, Gclc, Gcn1, Gcnt1,
Gda, Gde1, Gdi1, Gdi2, Gdpgp1, Gem, Gemin5, Get4, Gfer, Gfi1, Gfm1, Gfm2, Gfpt1, Gfus, Gga2, Gga3, Ggta1, Ghitm, Gigyf1, Gimap3, Gimap4, Gimap6, Gimap7, Gimap8, Gimap9,
Ginm1, Gins1, Gins4, Gja1, Gk, Glb1l, Glcci1, Glce, Glg1, Gli2, Glmn, Glmp, Glod4, Glrx2, Glrx3, Gls, Gls2, Gltp, Glud1, Glyctk, Glyr1, Gm10337, Gm10521, Gm12185, Gm20431,
Gm20604, Gm2663, Gm2a, Gm37240, Gm45713, Gm49368, Gm49416, Gm49510, Gm49711, Gm5141, Gm57857, Gm64043, Gmeb2, Gmip, Gmpr2, Gmps, Gna11, Gna12, Gna13, Gnai2, Gnai3, Gnal, Gnaq, Gnas, Gnb1,
Gnb2, Gnb5, Gne, Gng10, Gng12, Gng2, Gnl2, Gnl3, Gnpat, Gnpda2, Gnpnat1, Gnptab, Gns, Golga1, Golga3, Golga4, Golga5, Golga7, Golgb1, Golph3l, Golt1b, Gon7, Gopc, Gorab, Gorasp2,
Gosr1, Gosr2, Got2, Gpaa1, Gpalpp1, Gpam, Gpat4, Gpatch1, Gpatch2, Gpatch2l, Gpatch8, Gpbp1, Gpcpd1, Gpd2, Gphn, Gphr, Gpi1, Gpld1, Gpm6a, Gpm6b, Gpn1, Gpn2, Gpr108, Gpr132, Gpr137b,
Gpr146, Gpr158, Gpr171, Gpr174, Gpr183, Gpr21, Gpr68, Gpr85, Gprasp1, Gprasp2, Gprin3, Gpsm2, Gpsm3, Gpx1, Gpx4, Gramd1b, Gramd2b, Gramd4, Grb2, Grcc10, Greb1l, Gria2, Gria3, Grin1, Gripap1,
Grk2, Grk3, Grk5, Grn, Grpel1, Grsf1, Grwd1, Gsap, Gse1, Gsk3b, Gskip, Gsn, Gspt1, Gsr, Gss, Gstcd, Gstm5, Gsto1, Gstp1, Gstp3, Gstz1, Gtf2a1, Gtf2b, Gtf2e2, Gtf2f2,
Gtf2h1, Gtf2h3, Gtf2h4, Gtf2i, Gtf3c1, Gtf3c2, Gtf3c3, Gtf3c4, Gtpbp1, Gtpbp2, Gtpbp4, Gucd1, Gucy2c, Gucy2e, Guf1, Gxylt1, Gys1, Gzmb, Gzmc, H13, H1f0, H1f1, H1f2, H1f3, H1f4,
H1f5, H2-D1, H2-DMa, H2-Eb1, H2-K1, H2-M3, H2-T22, H2-T23, H2-T24, H2ac15, H2ac20, H2ac22, H2ac4, H2aj, H2ax, H2az2, H2bc18, H2bc7, H3c6, H3f3a, H3f3b, H4c11, H4c12, H4c2, H4c8,
H6pd, Hacd2, Hacd3, Hacd4, Hace1, Hadha, Hapstr1, Hars1, Haspin, Haus4, Haus6, Havcr2, Hbegf, Hbp1, Hbs1l, Hcfc1, Hcfc2, Hcls1, Hdac1, Hdac2, Hdac4, Hdac7, Hdac9, Hdc, Hddc2,
Hdgf, Hdlbp, Heatr1, Heatr5a, Heatr5b, Heatr6, Heca, Hectd1, Hectd2, Hecw2, Heg1, Helb, Hells, Helz, Helz2, Hemk1, Herc1, Herc2, Herc3, Herc4, Herc6, Herpud1, Herpud2, Hexa, Hexim1,
Hgf, Hgs, Hgsnat, Hibadh, Hibch, Hic2, Hif1a, Hif3a, Higd1a, Hint1, Hint3, Hip1, Hip1r, Hipk1, Hipk2, Hipk3, Hira, Hivep1, Hivep2, Hivep3, Hjurp, Hk1, Hk2, Hk3, Hlcs,
Hltf, Hmbox1, Hmg20b, Hmga2, Hmgcl, Hmgcr, Hmgcs1, Hmgxb4, Hmmr, Hmox1, Hmox2, Hnrnpa2b1, Hnrnpa3, Hnrnpab, Hnrnpdl, Hnrnph1, Hnrnph2, Hnrnpl, Hnrnpll, Hnrnpm, Hnrnpu, Hnrnpul1, Hnrnpul2, Homer1, Hook1,
Hp1bp3, Hpgds, Hps1, Hps3, Hps4, Hps6, Hpse, Hrh2, Hs3st3b1, Hsd17b11, Hsd17b12, Hsd17b4, Hsd17b7, Hsdl1, Hsdl2, Hsf1, Hsf2, Hsp90ab1, Hsp90b1, Hspa13, Hspa14, Hspa4, Hspa4l, Hspa5, Hspa8,
Hspa9, Hspbap1, Hspd1, Hsph1, Htt, Hus1, Huwe1, Hycc1, Hycc2, Hyls1, Hyou1, Hypk, Iars1, Iars2, Ibtk, Icam2, Ice1, Icmt, Icos, Id2, Id3, Id4, Idh1, Idh2, Idh3a,
Idh3b, Ids, Ier2, Iffo2, Ifi27l2a, Ifi47, Ifih1, Ifit1, Ifitm2, Ifitm3, Ifitm6, Ifnar1, Ifrd1, Ifrd2, Ift122, Ift172, Ift22, Ift56, Ift57, Ift80, Igbp1, Igf1, Igf1r, Igf2bp3, Igf2r,
Igfbp4, Ighmbp2, Igip, Igsf8, Igsf9b, Igtp, Iigp1, Ikbkb, Ikbke, Ikzf1, Ikzf2, Ikzf3, Ikzf4, Il10ra, Il10rb, Il12rb1, Il12rb2, Il15, Il15ra, Il16, Il17ra, Il1rap, Il21r, Il23a, Il27ra,
Il2ra, Il2rb, Il2rg, Il4ra, Il6ra, Il6st, Il7r, Ilf2, Ilf3, Ilkap, Immt, Imp3, Impa1, Impa2, Impact, Inafm1, Inafm2, Incenp, Inf2, Ing3, Ing4, Ing5, Inhba, Ino80, Ino80c,
Ino80d, Inpp1, Inpp4b, Inpp5a, Inpp5b, Inpp5d, Inpp5e, Inpp5f, Inpp5k, Inppl1, Insig2, Insl6, Insr, Ints1, Ints10, Ints11, Ints12, Ints13, Ints2, Ints3, Ints4, Ints5, Ints6, Ints6l, Ints7,
Ints8, Ints9, Invs, Ip6k1, Ip6k2, Ipcef1, Ipmk, Ipo11, Ipo13, Ipo4, Ipo5, Ipo7, Ipo8, Ipo9, Ippk, Iqcb1, Iqgap1, Iqgap2, Iqsec1, Irag2, Irak1, Irak4, Ireb2, Irf1, Irf2,
Irf2bp2, Irf2bpl, Irf3, Irf4, Irf6, Irf9, Irgm1, Irgm2, Irgq, Irs1, Irs2, Ist1, Isyna1, Itch, Itfg1, Itga2, Itga3, Itga4, Itga5, Itga6, Itga7, Itgal, Itgam, Itgav, Itgb1,
Itgb2, Itgb3, Itgb5, Itgb8, Itih5, Itk, Itm2a, Itm2b, Itm2c, Itpkb, Itpr1, Itpr2, Itpr3, Itprid2, Itprip, Itpripl2, Itsn1, Itsn2, Ivd, Ivns1abp, Iws1, Izumo1r, Jade1, Jade2, Jade3,
Jag2, Jak1, Jak2, Jak3, Jam2, Jaml, Jarid2, Jazf1, Jkamp, Jkampl, Jmjd1c, Jmy, Jpt1, Jun, Junb, Jund, Jup, Kansl1, Kansl1l, Kansl3, Kantr, Kat2b, Kat6a, Kat6b, Kat7,
Katna1, Katnbl1, Kbtbd11, Kbtbd2, Kbtbd3, Kbtbd4, Kbtbd7, Kbtbd8, Kcmf1, Kcna1, Kcna2, Kcnab2, Kcnd2, Kcnj10, Kcnj2, Kcnk5, Kcnn2, Kcnn4, Kcnq3, Kcnq5, Kctd1, Kctd10, Kctd12, Kctd17, Kctd20,
Kctd5, Kctd9, Kdelr1, Kdelr2, Kdm1a, Kdm2a, Kdm2b, Kdm3a, Kdm3b, Kdm4a, Kdm4b, Kdm4c, Kdm5a, Kdm5b, Kdm5c, Kdm5d, Kdm6a, Kdm7a, Kdr, Kdsr, Khdc4, Khdrbs1, Khsrp, Kidins220, Kif11,
Kif13b, Kif14, Kif15, Kif18a, Kif18b, Kif1a, Kif1b, Kif1c, Kif20a, Kif21b, Kif23, Kif2a, Kif3b, Kif4, Kif5b, Kif5c, Kifap3, Kifbp, Kit, Klc1, Klc2, Klc4, Klf10, Klf13, Klf6,
Klf7, Klf9, Klhdc3, Klhl11, Klhl15, Klhl2, Klhl20, Klhl24, Klhl26, Klhl28, Klhl42, Klhl5, Klhl6, Klhl9, Klk8, Klrk1, Kmt2a, Kmt2b, Kmt2c, Kmt2d, Kmt2e, Kmt5b, Kmt5c, Knl1, Knstrn,
Kntc1, Kpna1, Kpna4, Kpnb1, Krabd3, Kras, Kremen2, Krit1, Krr1, Krt222, Krtcap2, Ksr1, Ktn1, Kyat1, Kyat3, L3mbtl2, Lage3, Lair1, Lama3, Lama5, Lamc1, Lamp1, Lamp2, Lamtor1, Lamtor4,
Lancl2, Laptm4a, Laptm5, Larp1, Larp1b, Larp4, Larp4b, Lars1, Lars2, Lasp1, Lat2, Lats1, Lats2, Lax1, Lbh, Lbr, Lcor, Lcorl, Lcp1, Lcp2, Ldah, Ldha, Ldlr, Ldlrap1, Lef1,
Lemd3, Leo1, Leprotl1, Lfng, Lgals1, Lgals3, Lgals3bp, Lgals9, Lgalsl, Lhfpl2, Lif, Lig1, Lig3, Lilrb4b, Limd2, Lime1, Limk1, Limk2, Lims1, Lin7c, Lin9, Lipa, Lipe, Litaf, Lix1l,
Lman1, Lman2, Lmbr1, Lmbrd1, Lmbrd2, Lmf1, Lmna, Lmnb1, Lmo2, Lmtk2, Lnpep, Lnx2, Lonp1, Lonp2, Lonrf1, Lpar1, Lpar2, Lpar6, Lpcat1, Lpcat2, Lpcat3, Lpgat1, Lpin1, Lpin2, Lpl,
Lpp, Lpxn, Lratd2, Lrba, Lrch3, Lrch4, Lrfn5, Lrif1, Lrig1, Lrig2, Lrmda, Lrp1, Lrp10, Lrp12, Lrp6, Lrpap1, Lrpprc, Lrr1, Lrrc1, Lrrc32, Lrrc40, Lrrc41, Lrrc42, Lrrc47, Lrrc58,
Lrrc59, Lrrc8a, Lrrc8b, Lrrc8c, Lrrc8d, Lrrcc1, Lrrfip1, Lrrfip2, Lrrk1, Lrrk2, Lsamp, Lsg1, Lsm11, Lsm14a, Lsm14b, Lsm4, Lsm8, Lss, Lta, Ltap1, Ltb, Ltbp3, Ltn1, Luc7l, Luc7l2,
Luc7l3, Lurap1, Luzp1, Luzp2, Lxn, Ly6a, Ly6e, Ly75, Ly86, Ly96, Lyn, Lypla1, Lysmd3, Lyst, Lyz1, Lztr1, Lzts3, M6pr, Macf1, Macir, Maco1, Macroh2a1, Mad2l1, Mad2l1bp, Mad2l2,
Madd, Maea, Maf, Mafb, Mafg, Maged1, Magi3, Magt1, Maip1, Malt1, Maml1, Man1a, Man1a2, Man2a1, Man2a2, Man2b1, Manf, Maoa, Map1a, Map1b, Map1lc3b, Map2, Map2k1, Map2k2, Map2k3,
Map2k4, Map3k1, Map3k10, Map3k11, Map3k12, Map3k14, Map3k2, Map3k20, Map3k3, Map3k5, Map3k7, Map4, Map4k1, Map4k2, Map4k3, Map4k4, Map7, Map9, Mapk1, Mapk14, Mapk1ip1, Mapk1ip1l, Mapk3, Mapk6, Mapk8,
Mapk8ip2, Mapk8ip3, Mapk9, Mapkap1, Mapkapk2, Mapkapk3, Mapre1, Mapre2, Mapt, Marchf2, Marchf5, Marchf6, Marchf7, Marchf8, Marchf9, Marf1, Mark2, Mars2, Marveld1, Marveld2, Mast2, Mast4, Mastl, Mat2a, Mat2b,
Matr3, Mau2, Mavs, Mbd1, Mbd2, Mbd5, Mbd6, Mbnl1, Mbnl2, Mbnl3, Mboat1, Mboat2, Mboat7, Mbp, Mbtd1, Mbtps1, Mbtps2, Mcf2l, Mcm2, Mcm3, Mcm3ap, Mcm4, Mcm5, Mcm6, Mcm7,
Mcm8, Mcmbp, Mcoln1, Mcph1, Mcpt4, Mctp1, Mctp2, Mdc1, Mdfic, Mdh1, Mdm2, Mdm4, Mdn1, Me2, Meak7, Mecp2, Med1, Med10, Med12, Med12l, Med13, Med13l, Med14, Med15, Med16,
Med17, Med19, Med21, Med23, Med26, Med31, Med7, Med8, Mef2a, Mef2d, Memo1, Men1, Mepce, Mesd, Metap1, Metap2, Metrnl, Mettl18, Mettl25b, Mettl4, Mettl8, Mettl9, Mex3c, Mfap3, Mfap3l,
Mff, Mfge8, Mfhas1, Mfn1, Mfn2, Mfsd1, Mfsd12, Mfsd2a, Mfsd6, Mga, Mgat1, Mgat2, Mgat4a, Mgat4b, Mia2, Mib1, Mical1, Mical2, Micall1, Micos10, Micu2, Micu3, Mideas, Midn, Mief1,
Mier1, Mier2, Mier3, Mif4gd, Miga1, Miip, Mims1, Mindy2, Mindy3, Mink1, Minpp1, Mios, Mki67, Mkks, Mkln1, Mknk1, Mknk2, Mkrn2, Mlec, Mlf2, Mllt1, Mllt10, Mllt11, Mllt3, Mllt6,
Mmachc, Mmadhc, Mmd, Mmgt1, Mmgt2, Mmp14, Mmp16, Mmp17, Mms19, Mms22l, Mmut, Mnat1, Mnt, Mob1a, Mob1b, Mob2, Mob3c, Mob4, Mocos, Mocs2, Mon1a, Mon1b, Mon2, Morc2a, Morc3,
Mosmo, Mospd1, Mov10, Mpdu1, Mpeg1, Mphosph10, Mphosph8, Mphosph9, Mpp1, Mpp2, Mppe1, Mpst, Mpv17l, Mre11a, Mrm2, Mroh1, Mrpl1, Mrpl10, Mrpl13, Mrpl15, Mrpl19, Mrpl20, Mrpl24, Mrpl28, Mrpl32,
Mrpl37, Mrpl44, Mrpl48, Mrpl50, Mrpl52, Mrpl53, Mrpl9, Mrps10, Mrps12, Mrps15, Mrps18b, Mrps24, Mrps30, Mrps34, Mrps6, Mrtfb, Ms4a4b, Ms4a6d, Ms4a7, Msantd4, Msh2, Msh6, Msi2, Msl1, Msl2,
Msl3, Msl3l2, Msn, Msr1, Msrb1, Mss51, Msto1, mt-Nd5, Mt1, Mtbp, Mtch1, Mtch2, Mtdh, Mtf1, Mtf2, Mtfmt, Mtfr1l, Mthfd1, Mthfd1l, Mthfr, Mtmr1, Mtmr10, Mtmr12, Mtmr2, Mtmr3
